Organism: Homo sapiens
Source: Harmonizome dataset DISEASES Text-mining Gene-Disease Association Evidence Scores
Set type: disease
Association: gene-disease associations from automated text-mining of biomedical literature
Measurement: association by text-mining

Genes (24):
PSG5, SAG, MBD5, PRRT2, HLA-B, FLAD1, MRAP, DYNLT1, HLA-C, GZMA, EXTL3, HLA-A, CCNE1, TNFRSF1B, HLA-DRB1, HSPA8, RBP3, HLA-DRB5, MICA, HLA-DQA1, CCR7, CD276, CD27, CD22

Gene list: pars planitis
OMIM mapping confirmed by DO. [SN]. (Human Disease Ontology, DOID_12731)
